# regulation of development, heterochronic

Organism: Arabidopsis thaliana
Source: Gene Ontology annotations
Aspect: biological process
Evidence codes: IMP mutant phenotype

Any process that modulates the consistent predetermined time point at which an integrated living unit or organism progresses from an initial condition to a later condition and the rate at which this time point is reached.

Genes annotated directly (3):
- AGO7 (Argonaute family protein): acts upstream of or within, IMP PMID:14521841
- CCT (RNA polymerase II transcription mediator): acts upstream of or within, IMP PMID:20023166
- GCT (RNA polymerase II transcription mediator): acts upstream of or within, IMP PMID:20023166

Further genes annotated to more specific terms (47):
A/N-InvC AGL19 AGL24 AT1G02740 AT1G35560 AT1G72390 AT2G22370 AT3G24870 AT3G24880 AT5G14530 BLH3 BNQ2 BNQ3 CDF1 CHR11 CLPP4 CTR1 CUC2 DDF1 ddf2 ERF110 FLD FLR1 FRI FVE
GAS41 GOA HB-1 HB16 HB51 HDA05 HDA6 HUA2 NF-YA1 NF-YA4 NUC PAO5 PRE1 PRE5 PRP39 SAR1 SPL10 SPL11 SPL2 TAF14 TCP10 ZFP5

Identifier: GO:0040034
Synonyms: heterochronic regulation of development; temporal regulation of development
Parent terms: is a regulation of developmental process
Child terms with annotated genes: positive regulation of development, heterochronic (1); regulation of timing of meristematic phase transition (45); regulation of timing of plant organ formation (1)
